telomere length: increased
Saccharomyces cerevisiae S288C, Saccharomyces Genome Database phenotype annotations

The average length of telomeres.

Genes whose perturbation gives this phenotype (148):
- AAR2 (U5 snRNP complex subunit AAR2): reduction of function, systematic mutation set PMID:19386622
- AHC2 (Ahc2p): null, systematic mutation set PMID:16552446
- APN1 (DNA-(apurinic or apyrimidinic site) lyase APN1): null, systematic mutation set PMID:16552446
- ARD1 (peptide alpha-N-acetyltransferase complex A subunit ARD1): null, systematic mutation set PMID:16552446; null, systematic mutation set PMID:18411302
- ARP8 (Arp8p): null, classical genetics PMID:17562861
- ASC1 (40S ribosomal protein RACK1 ASC1): null, systematic mutation set PMID:15161972
- ATC1 (Atc1p): null, systematic mutation set PMID:16552446
- ATG17 (protein kinase regulatory subunit ATG17): null, systematic mutation set PMID:16552446
- BBP1 (Bbp1p): reduction of function, systematic mutation set PMID:19386622
- BUD21 (Bud21p): null, systematic mutation set PMID:16552446
- CBC2 (nuclear cap-binding protein subunit CBC2): null, systematic mutation set PMID:16552446
- CBF5 (pseudouridine synthase CBF5): reduction of function, systematic mutation set PMID:19386622
- CDC13 (telomere-binding protein CDC13): reduction of function, classical genetics, permissive temperature (29°C) PMID:9042864; unspecified, classical genetics PMID:11046137; reduction of function, classical genetics, greatly increased single-strand extension of G-rich strand of telomere PMID:11230149; 4 more
- CDC16 (anaphase promoting complex subunit CDC16): reduction of function, systematic mutation set PMID:19386622
- CDC19 (pyruvate kinase CDC19): reduction of function, systematic mutation set PMID:19386622
- CDC36 (CCR4-NOT core subunit CDC36): reduction of function, systematic mutation set PMID:19386622
- CDH1 (Cdh1p): null, systematic mutation set PMID:15161972
- CHO2 (phosphatidylethanolamine N-methyltransferase): null, systematic mutation set PMID:16552446
- CIA2 (iron-sulfur cluster assembly protein CIA2): conditional, classical genetics, semi-permissive temperature (34°C) PMID:21552543
- CMD1 (calmodulin): reduction of function, systematic mutation set PMID:19386622
- CSM1 (Csm1p): null, systematic mutation set PMID:15161972
- DIG1 (Dig1p): null, systematic mutation set PMID:16552446
- DOT5 (thioredoxin peroxidase DOT5): overexpression, classical genetics, modest increase PMID:9755194
- ELG1 (Elg1p): null, systematic mutation set PMID:15161972; null, systematic mutation set PMID:16552446
- FYV6 (Fyv6p): null, systematic mutation set PMID:16552446
- GCD1 (translation initiation factor eIF2B subunit gamma): reduction of function, systematic mutation set PMID:19386622
- GLO4 (hydroxyacylglutathione hydrolase GLO4): null, systematic mutation set PMID:16552446
- GPI8 (GPI-anchor transamidase): reduction of function, systematic mutation set PMID:19386622
- HCM1 (Hcm1p): null, systematic mutation set PMID:15161972
- HEM4 (uroporphyrinogen-III synthase HEM4): reduction of function, systematic mutation set PMID:19386622
- HIT1 (Hit1p): null, systematic mutation set PMID:16552446
- HMO1 (Hmo1p): null, systematic mutation set PMID:16552446
- HPR1 (Hpr1p): null, systematic mutation set PMID:15161972
- HSP104 (chaperone ATPase HSP104): null, systematic mutation set PMID:15161972
- HTL1 (Htl1p): null, systematic mutation set PMID:15161972; null, systematic mutation set PMID:16552446
- IES3 (Ies3p): null, classical genetics PMID:17562861
- IES6 (Ies6p): null, classical genetics PMID:17562861
- IMG2 (mitochondrial 54S ribosomal protein mL49 IMG2): null, systematic mutation set PMID:16552446
- LDB7 (Ldb7p): null, systematic mutation set PMID:15161972; null, systematic mutation set PMID:16552446
- LEA1 (U2 snRNP complex subunit LEA1): null, systematic mutation set PMID:15161972; null, systematic mutation set PMID:16552446
- LSM7 (Sm-like protein LSM7): null, systematic mutation set PMID:16552446
- LSM8 (U4/U6-U5 snRNP complex subunit LSM8): reduction of function, systematic mutation set PMID:19386622
- MAK10 (Mak10p): null, systematic mutation set PMID:15161972; null, systematic mutation set PMID:16552446
- MAK3 (peptide alpha-N-acetyltransferase MAK3): null, systematic mutation set PMID:15161972; null, systematic mutation set PMID:16552446
- MAK31 (Mak31p): null, systematic mutation set PMID:15161972; null, systematic mutation set PMID:16552446
- MCD4 (mannose-ethanolamine phosphotransferase MCD4): reduction of function, systematic mutation set PMID:19386622
- MCM3 (MCM DNA helicase complex subunit MCM3): reduction of function, systematic mutation set PMID:19386622
- MCM6 (MCM DNA helicase complex subunit MCM6): reduction of function, systematic mutation set PMID:19386622
- MDM10 (Mdm10p): null, systematic mutation set PMID:16552446
- MED1 (Med1p): null, systematic mutation set PMID:16552446
- MET18 (Met18p): null, systematic mutation set PMID:15161972
- MLP1 (Mlp1p): null, classical genetics PMID:12490156
- MLP2 (Mlp2p): null, classical genetics PMID:12490156
- MMS21 (SUMO ligase MMS21): null, classical genetics, slight increase in telomere length and increased telomeric foci due to defective clustering PMID:15738391
- MRM2 (21S rRNA (uridine2791-2'-O) methyltransferase): null, systematic mutation set PMID:16552446
- MTE1 (Mte1p): null, classical genetics PMID:26966248
- NAT3 (peptide alpha-N-acetyltransferase complex B subunit NAT3): null, systematic mutation set PMID:16552446
- NCP1 (NADPH--hemoprotein reductase): reduction of function, systematic mutation set PMID:19386622
- NFI1 (SUMO ligase NFI1): null, systematic mutation set PMID:15161972
- NHP10 (Nhp10p): null, classical genetics PMID:17562861
- NHP2 (snoRNA-binding protein NHP2): reduction of function, systematic mutation set PMID:19386622
- NPL6 (Npl6p): null, systematic mutation set PMID:15161972; null, systematic mutation set PMID:16552446
- NRP1 (Nrp1p): null, systematic mutation set PMID:16552446
- NSR1 (Nsr1p): null, systematic mutation set PMID:16552446
- OGG1 (8-oxoguanine glycosylase OGG1): null, systematic mutation set PMID:15161972
- PFD1 (prefolding complex chaperone subunit): null, systematic mutation set PMID:16552446
- PHO87 (SPX domain-containing inorganic phosphate transporter): null, systematic mutation set PMID:15161972
- PIF1 (DNA helicase PIF1): null, classical genetics PMID:8287473; reduction of function, classical genetics PMID:8287473; null, systematic mutation set PMID:15161972; 4 more
- PLC1 (phosphatidylinositol phospholipase C): null, classical genetics PMID:15561716
- POL1 (DNA-directed DNA polymerase alpha catalytic subunit POL1): conditional, classical genetics, semi-permissive temperature (30°C), telomeres average 2-4X the length observed in wild-type PMID:8756617; conditional, classical genetics, telomeres are longer in cdc17 strains at permissive temperature and even longer at elevated temperat PMID:3893744; unspecified, classical genetics, average increase of 623 bp relative to wild type cells PMID:18840651
- POL12 (DNA-directed DNA polymerase alpha subunit POL12): unspecified, classical genetics, average increase of 164 bp relative to wild type cells PMID:18840651
- POL32 (DNA polymerase delta subunit POL32): null, systematic mutation set PMID:16552446
- PPE1 (phosphoprotein phosphatase methylesterase 1): null, systematic mutation set PMID:15161972; null, systematic mutation set PMID:18411302
- PPH22 (phosphoprotein phosphatase 2A catalytic subunit PPH22): null, classical genetics PMID:25387524
- PRI1 (DNA primase subunit PRI1): reduction of function, systematic mutation set PMID:19386622
- RAD27 (multifunctional nuclease RAD27): null, systematic mutation set PMID:16552446
- RAD5 (DNA helicase RAD5): null, systematic mutation set PMID:16552446
- RAP1 (DNA-binding transcription factor RAP1): reduction of function, classical genetics, average increase of 450 bp relative to wild type PMID:18840651
- REF2 (RNA-processing protein REF2): null, systematic mutation set PMID:16552446; null, systematic mutation set PMID:18411302
- RFC1 (replication factor C subunit 1): reduction of function, classical genetics, semi-permissive temperature (30°C), telomeres average 2-4X the length observed in wild-type; strains gradually returns to normal after p PMID:8756617
- RIF1 (DNA-binding protein RIF1): null, systematic mutation set PMID:15161972; null, systematic mutation set PMID:16552446; null, classical genetics PMID:22193961; 3 more
- RIF2 (Rif2p): null, systematic mutation set PMID:15161972; null, systematic mutation set PMID:16552446; null, classical genetics, average increase of 190 bp relative to wild type cells PMID:18840651; 2 more
- RNR1 (ribonucleotide-diphosphate reductase subunit RNR1): gain of function, classical genetics, increased GTP pools PMID:23335335
- RPA14 (DNA-directed RNA polymerase I subunit RPA14): null, systematic mutation set PMID:16552446
- RPB5 (DNA-directed RNA polymerase core subunit RPB5): reduction of function, systematic mutation set PMID:19386622
- RPS11B (40S ribosomal protein uS17 RPS11B): null, systematic mutation set PMID:16552446
- RPS14A (40S ribosomal protein uS11 RPS14A): null, systematic mutation set PMID:15161972
- RPS16A (40S ribosomal protein uS9 RPS16A): null, systematic mutation set PMID:16552446; null, systematic mutation set PMID:18411302
- RPS16B (40S ribosomal protein uS9 RPS16B): null, systematic mutation set PMID:16552446
- RPS17A (40S ribosomal protein eS17 RPS17A): null, systematic mutation set PMID:15161972
- RPS17B (40S ribosomal protein eS17 RPS17B): null, systematic mutation set PMID:16552446
- RPS18A (40S ribosomal protein uS13 RPS18A): null, systematic mutation set PMID:16552446
- RPS19A (40S ribosomal protein eS19 RPS19A): null, systematic mutation set PMID:16552446
- RPS21A (40S ribosomal protein eS21 RPS21A): null, systematic mutation set PMID:16552446
- RPS22A (40S ribosomal protein uS8 RPS22A): null, systematic mutation set PMID:16552446
- RPS23A (40S ribosomal protein uS12 RPS23A): null, systematic mutation set PMID:16552446
- RPS23B (40S ribosomal protein uS12 RPS23B): null, systematic mutation set PMID:16552446
- RPS27B (40S ribosomal protein eS27 RPS27B): null, systematic mutation set PMID:16552446
- RPS28B (40S ribosomal protein eS28 RPS28B): null, systematic mutation set PMID:16552446
- RPS30B (40S ribosomal protein eS30 RPS30B): null, systematic mutation set PMID:16552446
- RPS31 (ubiquitin-40S ribosomal protein eS31 RPS31 fusion protein): reduction of function, systematic mutation set PMID:19386622
- RPS4A (40S ribosomal protein eS4 RPS4A): null, systematic mutation set PMID:16552446
- RPS4B (40S ribosomal protein eS4 RPS4B): null, systematic mutation set PMID:15161972
- RRM3 (DNA helicase): null, classical genetics PMID:19001125
- RRP8 (25S rRNA (adenine645-N1)-methyltransferase): null, systematic mutation set, according to Ben-Shitrit et al. 2012, deletion disrupts telomere maintenance by influencing the expr PMID:15161972; null, systematic mutation set, according to Ben-Shitrit et al. 2012, deletion disrupts telomere maintenance by influencing the expr PMID:16552446
- RSA1 (Rsa1p): null, systematic mutation set PMID:16552446
- RSC4 (Rsc4p): reduction of function, systematic mutation set PMID:19386622
- RSC8 (Rsc8p): reduction of function, systematic mutation set PMID:19386622
- SAD1 (mRNA splicing protein SAD1): reduction of function, systematic mutation set PMID:19386622
- SEC20 (Sec20p): reduction of function, systematic mutation set PMID:19386622
- SEC63 (protein-transporting protein SEC63): reduction of function, systematic mutation set PMID:19386622
- SIC1 (cyclin-dependent protein serine/threonine kinase inhibiting protein SIC1): null, classical genetics PMID:19001125
- SLI15 (Sli15p): null, systematic mutation set PMID:16552446
- SLX8 (SUMO-targeted ubiquitin ligase complex subunit SLX8): null, systematic mutation set PMID:16552446
- SMT3 (SUMO family protein SMT3): reduction of function, systematic mutation set PMID:19386622
- SOL2 (Sol2p): null, systematic mutation set PMID:16552446
- SPN1 (transcription factor SPN1): reduction of function, systematic mutation set PMID:19386622
- SRB8 (Srb8p): null, systematic mutation set PMID:16552446
- SSH1 (Ssh1p): null, systematic mutation set PMID:16552446
- SSN2 (Ssn2p): null, systematic mutation set PMID:16552446
- SSN3 (cyclin-dependent serine/threonine protein kinase SSN3): null, systematic mutation set PMID:16552446
- SSN8 (cyclin-dependent protein serine/threonine kinase regulator SSN8): null, systematic mutation set PMID:15161972
- STN1 (Stn1p): reduction of function, classical genetics, permissive temperature (25°C), elongated telomeres at both permissive and elevated temperatures PMID:9042864; reduction of function, systematic mutation set PMID:19386622; reduction of function, classical genetics, permissive temperature (23°C), greatly elongated telomeres, even at 23°C PMID:22377634; 2 more
- STO1 (Sto1p): null, systematic mutation set PMID:15161972; null, systematic mutation set PMID:16552446
- TAT2 (aromatic amino acid transmembrane transporter TAT2): null, systematic mutation set PMID:15161972
- TBF1 (Tbf1p): reduction of function, classical genetics, all analyzed telomeres had elongated set-lengths, including X-telomeres TEL06R, TEL11L, TEL11R, TEL0 PMID:41505095
- TEN1 (Ten1p): reduction of function, classical genetics PMID:11230140; conditional, classical genetics, permissive temperature (23°C), extreme elongation and heterogeneity of telomeres, dependent on telomerase, and independent of recom PMID:19752213
- TGS1 (RNA methyltransferase): null, classical genetics, average increase of 27 bp relative to wild type cells PMID:18840651
- TIF1 (translation initiation factor eIF4A): null, systematic mutation set PMID:16552446
- TLC1 (ncRNA): unspecified, classical genetics, progressive telomere hyper-lengthening, and some Y'-telomere shortening; heterogeneous distribution PMID:26218225
- TRS20 (TRAPP subunit TRS20): reduction of function, systematic mutation set PMID:19386622
- TSA1 (thioredoxin peroxidase TSA1): null, classical genetics, variable telomere lengthening, resulting from oxidative stress PMID:23590194
- UGO1 (mitofusin complex protein UGO1): null, systematic mutation set PMID:18411302
- VID22 (Vid22p): null, classical genetics, increase in the average length of telomeric ends for both XY' type and X-only telomeres, identified  PMID:34871443
- YBR284W (metallo-dependent hydrolase superfamily protein): null, systematic mutation set PMID:16552446
- YDL163W: reduction of function, systematic mutation set PMID:19386622
- YGL039W (carbonyl reductase (NADPH-dependent)): null, systematic mutation set PMID:15161972
- YGR160W: null, systematic mutation set PMID:16552446
- YHL012W (UTP--glucose-1-phosphate uridylyltransferase): null, systematic mutation set PMID:16552446
- YJL032W: reduction of function, systematic mutation set PMID:19386622
- YLR198C: reduction of function, systematic mutation set PMID:19386622
- YLR230W: reduction of function, systematic mutation set PMID:19386622
- YLR317W: reduction of function, systematic mutation set PMID:19386622
- YLR339C: reduction of function, systematic mutation set PMID:19386622
- YOR008C-A (uncharacterized protein): null, systematic mutation set PMID:15161972
- YOR1 (ATP-binding cassette transporter YOR1): null, systematic mutation set PMID:15161972
- YOR218C: reduction of function, systematic mutation set PMID:19386622
- ZEO1 (Zeo1p): null, systematic mutation set PMID:16552446
